GATOR1 complex
Rattus norvegicus, Gene Ontology annotations

A GTPase-activating protein (GAP) complex that regulates TORC1 signaling by interacting with the Rag GTPase. In human, the GATOR1 complex consists of DEPDC5, NPRL2, and NPRL3. In S. cerevisiae, this complex is referred to as SEACIT and contains the Iml1p, Npr2p, and Npr3p proteins.

Identifier: GO:1990130
Synonyms: IML1 complex; SEACIT complex
Parent terms: is a protein-containing complex; part of Seh1-associated complex
Aspect: cellular component
Evidence codes: IBA biological aspect of ancestor; IEA electronic annotation; ISO sequence orthology; ISS sequence or structural similarity

Genes annotated directly (5):
- Depdc5 (DEP domain containing 5, GATOR1 subcomplex subunit): part of, IBA; IEA; ISO
- Nprl2 (NPR2-like, GATOR1 complex subunit): part of, IBA; ISO
- Nprl3 (NPR3-like, GATOR1 complex subunit): part of, IEA; ISO
- Rraga (Ras-related GTP binding A): colocalizes with, ISS | part of, ISO
- Szt2 (SZT2 subunit of KICSTOR complex): colocalizes with, IEA | part of, ISO
